# CILP

Organism: Homo sapiens
Source: miEAA, NPInter mature

microRNAs (25):
hsa-miR-10b-3p, hsa-miR-1256, hsa-miR-127-3p, hsa-miR-141-3p, hsa-miR-183-3p, hsa-miR-20a-3p, hsa-miR-23a-3p, hsa-miR-23b-3p, hsa-miR-3125, hsa-miR-33a-3p, hsa-miR-33b-3p, hsa-miR-34c-3p, hsa-miR-4257, hsa-miR-4291, hsa-miR-4310, hsa-miR-450b-3p, hsa-miR-507, hsa-miR-519b-3p, hsa-miR-541-3p, hsa-miR-548k, hsa-miR-557, hsa-miR-582-3p, hsa-miR-586, hsa-miR-654-3p, hsa-miR-877-3p
